Phenotype: Impaired clot retraction
Species: Homo sapiens
Database: Human Phenotype Ontology gene annotations
Description: Platelets contain contractile proteins (actin and myosin) that induce clot retraction. As the platelets contract, they pull on the surrounding fibrin strands, squeezing serum form the mass, compacting the clot and drawing the ruptured edges of the blood vessel more closely together. Clot retraction is directly proportional to the platelet count and inversely proportional to the fibrinogen concentration.
Identifier: HP:0031126
Parent terms: is a Abnormal platelet function

Genes with this phenotype in their diseases (2):
- ITGA2B (integrin subunit alpha 2b): Glanzmann thrombasthenia 1 (OMIM:273800, 12/12)
- ITGB3 (integrin subunit beta 3): Glanzmann thrombasthenia 2 (OMIM:619267, 35/37)

Genes in whose patients this phenotype was looked for and not seen (1):
- ACTN1 (actinin alpha 1): platelet-type bleeding disorder 15 (OMIM:615193, 0/1)
